Organism: Homo sapiens
Source: Enrichr library Rummagene signatures
Set type: gene sets mined from supplementary tables of open-access papers
Resource: https://rummagene.com/

Labelled down (536):
HSPA2, EFNA3, CYP24A1, CCR7, PJVK, SIRPG, PIP, B3GALT5, CXCL3, CPN1, WNT5A, LHX1, TNFSF10, C1S, GAL3ST2, GPRIN2, L3MBTL1, CTAGE4, SERPINF1, AQP7P3, SH3BP2, ACOX2, PDLIM5, TYMP, PDE8B,
PREX1, PSG7, SEC16B, TSPAN2, NCMAP, SERPINA3, POU2AF3, ENTPD2, CD38, IMMP2L, OLR1, SLC23A1, CFI, HCST, COL26A1, S100A9, RSPH1, UBE2L6, OLFML2A, DDIT4L, SPON2, GPR20, RRAD, TENM3, MUC5B,
NPR3, ARHGAP24, STEAP2, SULT1C2, FLVCR2, SVOPL, ZMAT4, AQP7B, PRTN3, NKD1, THSD7A, PPP1R14D, MB, UGT1A9, CCL26, CXCL2, DIO2, DKK1, VAV3, ST8SIA4, MIA2, ADH1A, SLC51B, KLHDC9, TCIM,
NTS, BIRC7, CPNE4, TMEM37, FSTL1, ADCY5, CDH3, RGCC, CEACAM5, IGFBP7, HSD17B6, RDH10, PPP1R16B, MZB1, MYCBPAP, SEMA4G, NR5A2, REEP6, SLFN5, MYPN, GGT5, HAP1, MAP3K8, ADAMTS9, JPH2,
MEIOC, CCN5, GABRB3, BAIAP3, G0S2, CXXC4, NPY4R, RLN2, ARMC12, GREM2, HPD, OPRL1, REPS2, AK8, PLEKHH2, BMPER, SNCA, PTGES, QPRT, HUNK, RHOV, ARMH1, RASSF9, TMC6, DENND1C,
RTN4RL2, CABCOCO1, SPINT1, DLL4, GPCPD1, BCL2A1, AOX1, CYP1B1, CLDN16, MTUS1, EPHX1, HPX, KLRG2, PNMA2, APOL2, TMEM178B, CTAGE15, EDAR, SLC9A9, NHLRC4, TMEM144, FZD2, RARRES1, DRD1, DLX4,
PSG1, PTP4A3, PDGFRL, AQP3, DENND2D, TF, SERPINA5, SELENBP1, TP63, AGMO, SLPI, SNORC, LOX, PLA1A, NTRK3, HLA-DMA, ARHGAP4, FXYD2, MAP2, LGALS9, ZSCAN18, PLCH1, FXYD6P3, SIRPB1, SLC11A1,
ITGA4, LBP, BTBD16, RAB37, HMGCLL1, PTGS2, RHCG, RNF43, UPK2, CD14, SAA2, CHP1, EPHB6, TM4SF20, TFPI, CEBPD, CSTA, ITGBL1, PSG8, C5, SOD2, PCSK6, RCOR2, ADRA1D, TMEM61,
CP, NKAIN4, VSX1, TGFBR3, INSL3, RASD2, SBK2, HOOK1, EVA1C, LRRIQ1, FMNL1, SLC7A2, HHIPL2, INHBB, ST6GALNAC2, KCNT2, ELOVL3, PADI3, FGG, LANCL1, ARHGAP44, EBF4, FXYD6, SLC45A4, SALL2,
KIRREL2, GLP2R, TGFB2, DEPTOR, FGB, UGT1A10, SPDEF, HILPDA, IGFL3, PKIB, MLXIPL, LRATD2, ABCA12, CCDC184, CFB, SLC27A2, CCL2, EHF, BMP5, YBX2, EMID1, PIP5KL1, SLC52A3, PSG6, IL6,
CA9, CD40, IGFL4, PKDCC, GASK1B, FGL1, VWDE, RAB33A, FOXA3, HRH2, DRC12, SUSD2, ADGRB2, CFD, RERG, PSG3, CELF5, ITGB2, PCED1B, MMP7, RHBDL3, NRG2, CAVIN2, FBXO2, DOC2B,
SAT1, FGA, TJP3, JCHAIN, PAPPA, B3GNT7, C1QTNF6, IGFL2, PADI2, TMEM229B, SLC12A5, GPRC5B, GRHL3, KCNJ2, B4GALNT3, DRC10, JAM3, SLC26A9, ANXA8, DCAF5, PAQR7, DNAJC12, VWA5B2, SLC8A1, IFITM10,
SERPINF2, NUPR1, ENOX1, PLCE1, SLC45A1, AQP7, CEACAM1, C1R, CDH1, LYRM9, RSPO3, LGR6, SLC29A4, CSDC2, STAG3, CFH, PLA2G4A, LRRC23, ACSM3, SPTLC3, BCAS1, GSTO2, SACK1E, LCN2, DNAAF11,
RIPK4, NOVA1, SYNGR4, SYNGR3, LGSN, NOTCH3, APOD, NYAP1, TPPP3, CA11, TLX2, ADGRL2, KCNJ16, HBE1, UPK3B, SMPDL3B, MATN3, MGAM, OSCAR, ALX1, C4BPA, LXN, SERPINA6, SLC44A3, TMEM139,
LPCAT2, UGT1A8, ANG, SPINK6, CRIP3, SAA1, MGAT5B, VAV1, HACD4, VCAM1, PLCXD3, SLC16A6, KRT4, TNNC1, CA8, RLN1, CEACAM7, SVEP1, PDZK1IP1, NALCN, N4BP2L1, ADH1C, SHISAL1, EFNA1, SLC7A7,
SACK1A, CTAGE9, ROBO1, CTAGE6, LGALS9C, NPHS1, FCMR, CFAP90, FBXO15, SGPP2, LTB, NFATC2, RFTN1, DEFB1, EFEMP1, MORN3, TPD52L1, TBX4, CPS1, CACNA1D, SLC46A3, RNASE4, ELANE, GALNT6, ALX4,
PRKCG, MMP24, KCNK3, ADAMTS15, PARD3B, NPY4R2, SLC6A15, SBK3, LIMA1, STAT4, JAK3, TSGA10, C3, NPTX1, KCNV1, TNS3, CTAGE1, RIMS3, CA12, ATP8B4, MT2A, PAIP2B, PMEL, PLD5, SEMA6B,
DNAI7, STEAP1B, ROPN1L, BICDL1, SEMA3F, ARSG, GABRA5, FAM110C, SLITRK6, ASS1, ALDOC, PXDN, PRR29, CCDC40, UGT1A7, ANXA8L1, PRSS16, FOXA1, SCARA5, PSG4, APOH, PSG9, LRG1, DPEP1, SLC16A4,
RASSF10, HLA-DMB, MT1X, NFE2, CTAGE8, ELF3, GXYLT2, TMEM59L, VWA5A, IGFBP3, PRR15, PRR15L, SPOCD1, TXNIP, ADH1B, DRC7, PKD1L2, EFHD1, RAB6B, RBP4, UPK1A, IGSF11, CXCL6, ADAMTS10, CCDC33,
TINCR, NR4A1, GLI1, AHSG, MUC5AC, SCIN, CHGB, RBM20, CDKL2, L1CAM, TC2N, GJB2, LGALS9B, FOXQ1, GPRC5A, CFAP53, TMEM74B, CXCL5, ISYNA1, CYGB, CPLX2, ANXA10, NCOA7, KCTD19, TRAPPC6A,
KLHDC7A, P4HA3, DEGS2, SCNN1A, CXCL1, ZMYND12, EDN2, GRB7, COX6B2, CDH16, CEACAM6, GPR37, MUC1, ADAM22, ALDH1A1, COL4A4, PIANP, KIF12, CDC42EP5, RIMS4, EPCAM, C5AR1, THRB, NXN, ENPEP,
GCHFR, AKR1B15, SFRP4, COL4A3, KCNK5, AKR1B10, APOL1, SULT2B1, SLAIN1, ATP10A, STEAP1

Set: PMC6934839-41598 2019 56277 MOESM2 ESM.xlsx-ONECUT2 DOWN-Gene Symbol
Study: PMC6934839
